Organism: Homo sapiens
Source: Harmonizome dataset GO Molecular Function Annotations 2023
Set type: molecular function
Association: gene-molecular function associations from curated gene annotations
Measurement: association by literature curation

Genes (39):
AGTPBP1, CTSZ, AGBL1, CPVL, CPB2, AGBL2, FOLH1B, NAALAD2, CPA3, CPA5, AGBL3, CPE, CPM, FOLH1, CYP2A6, CPA2, NAALADL1, AGBL5, CPA1, MINDY1, SCPEP1, AEBP1, CPB1, CPXM1, CPA4,
VASH2, ACE2, CPXM2, CPN1, BLMH, VASH1, CPOX, CPZ, MINDY2, PEPD, MATCAP1, CTSA, CPD, AGBL4

Set: carboxypeptidase activity
Catalysis of the hydrolysis of the terminal or penultimate peptide bond at the C-terminal end of a peptide or polypeptide. (Gene Ontology, GO_0004180)
Link: http://amigo.geneontology.org/amigo/term/GO:0004180
